Organism: Homo sapiens
Source: Harmonizome dataset HPO Gene-Disease Associations
Set type: phenotype
Association: gene-phenotype associations by mapping disease genes to disease phenotypes
Measurement: association by data aggregation

Genes (8):
- NOG (noggin)
- GDF5 (growth differentiation factor 5)
- SALL4 (spalt like transcription factor 4)
- CANT1 (calcium activated nucleotidase 1)
- HOXA13 (homeobox A13)
- ACVR1 (activin A receptor type 1)
- SETBP1 (SET binding protein 1)
- PCNT (pericentrin)

Gene set: short 1st metacarpal
In contrast to the proximal phalanges of the digits 2-5, the proximal phalanx of the thumb is embryologically equivalent to the middle phalanges of the other digits, whereas the first metacarpal is embryologically of phalangeal origin and as such equivalent to the proximal phalanges of the other digits. (Human Phenotype Ontology, HP_0010034)
Link: http://compbio.charite.de/hpoweb/showterm?id=HP:0010034
